Organism: Homo sapiens
Source: Harmonizome dataset GeneRIF Biological Term Annotations
Set type: biological term
Association: gene-biological term associations from literature-supported statements describing functions of genes
Measurement: association by literature curation

Genes (49):
EMD, MBP, DNMT3B, TGFB1, STAT3, NEK2, LMNA, CLCNKB, CEP43, CAV1, SPARC, MEGF10, LIF, PCM1, SERPINE1, MSTN, ANGPT1, RND3, SOD1, TERF1, KIAA0586, CEP290, HGF, EPS15, TERF2,
IFRD1, HSF1, CDKN2A, GNAI2, AR, CALCRL, MYOD1, HDLBP, CXCR4, TEK, IL6, VEGFA, PLAUR, TOP2A, PAX7, IGF1, KIT, HNRNPK, TNF, CBX5, CTCF, PLAU, DYSF, SSX2IP

Gene set: satellite
